Organism: Homo sapiens
Source: Alliance of Genome Resources disease annotations
Evidence codes: IAGP association of genotype and phenotype

Associated genes (1):
- TGFBI (transforming growth factor beta induced): implicated, IAGP

Disease: Thiel-Behnke corneal dystrophy
An epithelial-stromal TGFBI dystrophy that is characterized by recurrent erosions and honeycomb-shaped opacification located in the cornea, proteinaceous deposits in the anterior stroma and subepithelium, and progressive early vision loss, and has material basis in autosomal dominant inheritance of heterozygous mutation of transforming growth factor beta-induced gene located in chromosome 5q31.1, which encodes keratoepithelin. Abnormalities lead to increased protein deposition and disruption especially of Bowman's membrane of the cornea.
Identifier: DOID:0060455
Synonyms: anterior limiting membrane dystrophy type II; CDB2; CDTB; corneal dystrophy honeycomb-shaped; corneal dystrophy of Bowman layer, type II; corneal dystrophy of the Bowman layer, type 2
Parent terms: is a autosomal dominant disease; is a epithelial-stromal TGFBI dystrophy
